HDAC2 (Homo sapiens): relations recorded in curated interaction databases (part 1 of 2)

HDAC2 interacts with AARS1 (BioGRID) [PMID 30737378]; ABCB7 (BioGRID) [PMID 30737378]; ABCE1 (BioGRID) [PMID 30737378]; ABCF2 (BioGRID) [PMID 30737378]; ABCF3 (BioGRID) [PMID 30737378]; ACAD9 (BioGRID) [PMID 30737378]; ACADVL (BioGRID) [PMID 30737378]; ACIN1 (IntAct) [PMID 26949739]; ACSL3 (BioGRID) [PMID 30737378]; ACTB (BioGRID) [PMID 30737378, 35831314]; ACTL6A (IntAct/BioGRID) [PMID 23752268, 35831314]; ACTN4 (BioGRID) [PMID 30737378]; ACTR1A (BioGRID) [PMID 35831314]; ADARB1 (BioGRID) [PMID 32433965]; ADIPOQ (BIND) [PMID 15619633]; AEBP2 (DIP) [PMID 20075857]; AGFG1 (BioGRID) [PMID 30737378]; AGPS (BioGRID) [PMID 30737378]; AHNAK (BioGRID) [PMID 30737378]; AHNAK2 (BioGRID) [PMID 30737378]; AIM2 (IntAct/BioGRID) [PMID 25665578]; AIRE (BioGRID) [PMID 20185822]; AKAP8L (IntAct) [PMID 26949739]; ALB (BioGRID) [PMID 30737378]; ALPL (BioGRID) [PMID 30737378].
HDAC2 interacts with ANKHD1 (BioGRID) [PMID 30737378]; ANKRD17 (BioGRID) [PMID 30737378]; ANTXR1 (HPRD) [PMID 10545197]; AP2B1 (BioGRID) [PMID 30737378]; APEX1 (BioGRID) [PMID 14633989]; APPL1 (IntAct/BioGRID) [PMID 15016378, 19686092, 23752268]; AR (IntAct/BioGRID) [PMID 22531786, 34585037, 35785414]; ARHGEF16 (BioGRID) [PMID 32203420]; ARHGEF2 (BioGRID) [PMID 30737378]; ARHGEF7 (BioGRID) [PMID 30737378]; ARID1A (BioGRID/HPRD) [PMID 17255939, 35831314]; ARID4A (BioGRID/HPRD) [PMID 10490602, 35271311, 35831314]; ARID4B (IntAct/BioGRID) [PMID 12724404, 23752268, 35271311, 35831314]; ARID5B (IntAct/BioGRID) [PMID 23752268, 35271311]; ARPC4 (BIND) [PMID 15619633]; ARRB2 (IntAct/BioGRID) [PMID 17620599]; ASH2L (BioGRID/HPRD) [PMID 12670868, 35831314]; ASNS (BioGRID) [PMID 30737378]; ATF1 (BioGRID) [PMID 30737378]; ATG16L1 (BioGRID) [PMID 29634390, 30196744]; ATP1A1 (BioGRID) [PMID 30737378]; ATP2A3 (BioGRID) [PMID 30737378]; ATP5MF-PTCD1 (BioGRID) [PMID 30737378]; ATP6V1A (BioGRID) [PMID 30737378]; ATR (BioGRID) [PMID 10545197].
HDAC2 interacts with AURKA (BioGRID) [PMID 17604723]; BAD (IntAct/BioGRID) [PMID 31980649]; BAG3 (BioGRID) [PMID 30737378]; BAG5 (BioGRID) [PMID 32850835]; BAHD1 (BioGRID) [PMID 21252314, 35271311]; BANF1 (BioGRID) [PMID 19759913]; BAP1 (BioGRID) [PMID 35446349]; BAZ1A (BioGRID) [PMID 35831314]; BCL11A (IntAct/BioGRID) [PMID 23752268, 24981860, 29263092, 35271311]; BCL11B (IntAct/DIP/BioGRID/HPRD) [PMID 16091750, 17245431, 19497860, 23752268, 33961781]; BCL2L14 (IntAct) [PMID 30833792]; BCL6 (BioGRID) [PMID 12402037]; BEND3 (BioGRID) [PMID 35271311]; BLOC1S1 (BioGRID) [PMID 12639951]; BMI1 (BioGRID) [PMID 26468281]; BMP2K (BioGRID) [PMID 30737378]; BMPR1A (BioGRID) [PMID 27684187]; BPTF (BioGRID) [PMID 24981860]; BRCA1 (BIND/BioGRID/HPRD) [PMID 10220405, 21946536]; BRD4 (BioGRID) [PMID 32416067, 32744500]; BRMS1 (IntAct/BioGRID/HPRD) [PMID 14581478, 15451426, 16919237, 21258344, 23752268]; BRMS1L (IntAct/BioGRID/HPRD) [PMID 15451426, 24981860, 26949739]; BSG (BioGRID) [PMID 30737378]; BTF3 (BioGRID) [PMID 33644029]; BUB1B (IntAct/BioGRID) [PMID 19407811, 28985013].
HDAC2 interacts with BUB3 (BioGRID/HPRD) [PMID 15388328]; C16orf87 (IntAct/BioGRID) [PMID 23752268, 33961781, 35271311]; C17orf49 (BioGRID) [PMID 24981860]; C22orf31 (IntAct/BioGRID) [PMID 28514442, 33961781]; C2CD2L (BioGRID) [PMID 30737378]; C9orf78 (BioGRID) [PMID 35241646]; CABIN1 (BioGRID) [PMID 10933397]; CACNG2 (HPRD) [PMID 10933397]; CAD (BioGRID) [PMID 30737378]; CANX (BioGRID) [PMID 30737378]; CAPRIN1 (BioGRID) [PMID 30737378]; CASZ1 (BioGRID) [PMID 35271311]; CAT (BioGRID) [PMID 30737378]; CBFA2T3 (DIP/BioGRID) [PMID 11533236, 19497860, 26593974]; CBX1 (IntAct/BioGRID) [PMID 26496610, 27705803]; CBX3 (IntAct/DIP/BioGRID) [PMID 17468742, 21531907, 27705803]; CBX5 (IntAct/DIP/BioGRID) [PMID 21531907, 27705803]; CBX7 (BioGRID) [PMID 19706751, 22214847]; CBX8 (DIP) [PMID 21531907]; CCDC14 (BIND) [PMID 15619633]; CCDC174 (BioGRID) [PMID 30737378]; CCDC71 (BioGRID) [PMID 34780483]; CCDC8 (BioGRID) [PMID 24711643]; CCNA2 (IntAct/BioGRID) [PMID 26496610]; CCND1 (BioGRID) [PMID 15713663, 21654808].
HDAC2 interacts with CCNF (BioGRID) [PMID 36114006]; CCNH (BioGRID) [PMID 35831314]; CCP110 (IntAct) [PMID 35709258]; CCT3 (BioGRID) [PMID 30737378]; CCT5 (BioGRID) [PMID 30737378]; CCT6A (BioGRID) [PMID 30737378]; CD44 (BioGRID) [PMID 30737378]; CD55 (BioGRID) [PMID 30737378]; CD8A (HPRD) [PMID 9790534]; CDADC1 (BioGRID) [PMID 30737378]; CDC20 (BioGRID/HPRD) [PMID 15388328]; CDC23 (BioGRID) [PMID 30737378]; CDC5L (IntAct) [PMID 20467437]; CDC73 (BioGRID) [PMID 30737378]; CDH1 (IntAct/BioGRID/HPRD) [PMID 15388328, 25241761]; CDK2AP1 (IntAct/BioGRID) [PMID 20523938, 21258344, 23752268, 24981860, 25123934, 26496610 and 1 more]; CDK2AP2 (IntAct/BioGRID) [PMID 21258344, 33283408, 35271311]; CDK5RAP1 (BioGRID) [PMID 30737378]; CDK7 (BioGRID) [PMID 12527756, 35831314]; CDKN1A (BioGRID) [PMID 16082198]; CDKN2AIP (BioGRID) [PMID 30737378]; CDR2 (BioGRID) [PMID 30737378]; CDYL (IntAct/BioGRID/HPRD) [PMID 12947414, 19061646, 21258344, 23752268, 26949739, 30737378 and 1 more]; CEBPA (BioGRID) [PMID 15713621]; CEP63 (IntAct) [PMID 35709258].
HDAC2 interacts with CFTR (IntAct/BioGRID) [PMID 26618866, 36012204]; CHAF1B (BioGRID) [PMID 30737378]; CHD3 (IntAct/DIP/BioGRID/HPRD) [PMID 9804427, 9885572, 12198550, 12493763, 12705869, 17827154 and 10 more]; CHD4 (IntAct/DIP/BioGRID/HPRD) [PMID 9790534, 9804427, 9885572, 10545197, 11003653, 12493763 and 16 more]; CHD5 (BioGRID) [PMID 25247294, 26344197]; CHFR (BioGRID) [PMID 19182791]; CHM (BioGRID) [PMID 35831314]; CHMP4C (BioGRID) [PMID 31586073]; CIAO1 (IntAct) [PMID 17353931]; CIC (BioGRID) [PMID 29844126]; CIITA (BioGRID) [PMID 12697811, 17991736, 19041327]; CIR1 (IntAct/HPRD) [PMID 9874765, 10644367, 12223465]; CIT (BioGRID) [PMID 31586073]; CKAP4 (BioGRID) [PMID 30737378]; CLASP2 (BIND) [PMID 15619633]; CLINT1 (BioGRID) [PMID 30737378]; CMYA5 (IntAct) [PMID 19343720]; CNOT2 (BioGRID) [PMID 30737378]; CNOT4 (BioGRID) [PMID 30737378]; COASY (BioGRID) [PMID 30737378]; COL14A1 (IntAct/BioGRID) [PMID 30021884]; COL1A2 (IntAct) [PMID 16464847]; COPA (BioGRID) [PMID 30737378]; COPB1 (BioGRID) [PMID 30737378]; COPZ1 (BioGRID) [PMID 35831314].
HDAC2 interacts with CPS1 (BioGRID) [PMID 30737378]; CPSF2 (BioGRID) [PMID 35831314]; CPSF7 (BioGRID) [PMID 30737378]; CPVL (BioGRID) [PMID 35271311]; CRCP (BioGRID) [PMID 26344197]; CREB1 (BioGRID) [PMID 12567184, 20473547]; CREBBP (BioGRID) [PMID 10958685, 20388487]; CRTC2 (BioGRID) [PMID 30737378]; CRTC3 (BioGRID) [PMID 30737378]; CSDE1 (BioGRID) [PMID 30737378]; CSNK1A1 (BioGRID) [PMID 27684187]; CSNK2A1 (IntAct/BioGRID/HPRD) [PMID 12082111, 12176973, 17827154, 20388487, 22113938, 22939629 and 3 more]; CSNK2A2 (IntAct/BioGRID/HPRD) [PMID 12082111, 32707033, 36736316]; CSNK2A3 (BioGRID) [PMID 36736316]; CSTA (BioGRID) [PMID 30737378]; CTBP1 (IntAct/BioGRID/HPRD) [PMID 10766745, 16036112, 17967884, 18212045, 28947780, 31041561 and 1 more]; CTBP2 (IntAct/BioGRID) [PMID 19754958, 28947780, 30585266, 35271311, 35831314, 36414381]; CTDSPL (BIND) [PMID 15619633]; CTNNB1 (BioGRID) [PMID 27684187]; CTPS1 (BioGRID) [PMID 30737378]; CUL3 (BioGRID) [PMID 35563538]; CUL4A (BioGRID) [PMID 30737378]; CUL4B (BioGRID) [PMID 25189618, 30737378, 34026424]; CUL7 (BioGRID) [PMID 24711643, 31343991]; CYBRD1 (IntAct/BioGRID) [PMID 28514442].
HDAC2 interacts with DAXX (BIND/IntAct/BioGRID/HPRD) [PMID 10669754, 12140263]; DCAF1 (BioGRID) [PMID 26679995]; DCD (BioGRID) [PMID 30737378]; DCPS (BioGRID) [PMID 29478914]; DCTN1 (BioGRID) [PMID 35831314]; DCTN4 (BioGRID) [PMID 30737378, 35831314]; DCTN5 (BioGRID) [PMID 35831314]; DDA1 (BioGRID) [PMID 37689310]; DDB1 (BioGRID) [PMID 25189618, 26679995, 34026424]; DDX1 (BioGRID) [PMID 30737378]; DDX17 (BioGRID) [PMID 19995069, 20663877, 30737378]; DDX20 (HPRD) [PMID 12007404]; DDX21 (BioGRID) [PMID 30737378]; DDX3X (BioGRID) [PMID 30737378]; DDX5 (BioGRID) [PMID 19995069, 20663877, 30737378]; DDX53 (BioGRID) [PMID 20534591]; DDX60 (IntAct) [PMID 30833792]; DEK (IntAct/BioGRID) [PMID 12140263]; DELEC1 (BioGRID) [PMID 21317427]; DENND4C (BioGRID) [PMID 30737378]; DHX15 (BioGRID) [PMID 30737378]; DMAP1 (HPRD) [PMID 10888872]; DMD (BioGRID) [PMID 30737378]; DNAJA1 (IntAct/BioGRID) [PMID 23752268, 35831314]; DNAJC13 (BioGRID) [PMID 30737378].
HDAC2 interacts with DNAJC21 (BioGRID) [PMID 30737378]; DNMT1 (BIND/BioGRID/HPRD) [PMID 10888872, 17967891, 21670149, 23708667]; DNMT3B (BIND/BioGRID/HPRD) [PMID 15120635, 23708667]; DNTTIP1 (IntAct/BioGRID) [PMID 21258344, 23752268, 35271311, 35831314]; DPF2 (BioGRID) [PMID 28533407, 35831314]; DPY30 (BioGRID) [PMID 22939629]; DPYSL2 (BioGRID) [PMID 30737378]; DROSHA (IntAct) [PMID 22222205]; DTX3L (BioGRID) [PMID 30737378]; DUSP28 (BioGRID) [PMID 30737378]; DUX4 (IntAct/BioGRID) [PMID 26816005]; DYNC1H1 (BioGRID) [PMID 30737378]; DYNLL1 (IntAct/BioGRID) [PMID 20360068]; E2F4 (HPRD) [PMID 17255939]; E2F5 (HPRD) [PMID 17255939]; E2F6 (IntAct/DIP/BioGRID) [PMID 17468742, 27705803, 35271311]; EDC3 (BioGRID) [PMID 30737378]; EED (IntAct/DIP/BioGRID/HPRD) [PMID 10581039, 11124122, 12788942, 20075857, 24457600, 24981860 and 1 more]; EEF1A1 (BioGRID) [PMID 30737378]; EEF2 (BioGRID) [PMID 30737378]; EFTUD2 (BioGRID) [PMID 28515276, 35831314]; EHD1 (BioGRID) [PMID 30737378]; EHD2 (BioGRID) [PMID 30737378]; EHMT1 (IntAct/BioGRID) [PMID 21258344, 35271311, 35831314]; EHMT2 (IntAct/DIP/BioGRID) [PMID 17468742, 21258344, 26028330, 35271311, 35831314].
HDAC2 interacts with EI24 (BioGRID) [PMID 30737378]; EID2 (BioGRID/HPRD) [PMID 12586827]; EIF2AK2 (BioGRID) [PMID 30737378]; EIF2B4 (BioGRID) [PMID 30737378]; EIF3A (HPRD) [PMID 9790534]; EIF3B (BioGRID) [PMID 30737378]; EIF3L (BioGRID) [PMID 30737378]; EIF4G2 (BioGRID) [PMID 30737378]; ELAC2 (BioGRID) [PMID 30737378]; ELAVL1 (BioGRID) [PMID 19322201]; ELOA (BioGRID) [PMID 30737378]; ELP2 (BioGRID) [PMID 35831314]; ELP3 (BioGRID) [PMID 30737378]; EML4 (BioGRID) [PMID 35831314]; EMSY (IntAct/BioGRID) [PMID 23752268, 24981860, 26841866]; ENO1 (BioGRID) [PMID 22658674, 30737378]; EP300 (BioGRID) [PMID 30110629, 30737378]; EP400 (BioGRID) [PMID 26344197]; EPAS1 (BioGRID) [PMID 33591636]; EPHA3 (BIND) [PMID 15619633]; EPOP (IntAct/BioGRID) [PMID 27705803]; ERCC6 (BioGRID) [PMID 31722399]; ERG (IntAct) [PMID 22531786]; ESCO1 (BioGRID) [PMID 20331966]; ESCO2 (BioGRID) [PMID 18501190].
HDAC2 interacts with ESPL1 (IntAct/BioGRID) [PMID 30021884]; ESR1 (IntAct/BioGRID) [PMID 17312152, 21182205, 23403292]; ESR2 (BioGRID) [PMID 29509190]; ESS2 (BioGRID) [PMID 30737378]; EWSR1 (BioGRID) [PMID 22939629, 30737378]; EXOC2 (BioGRID) [PMID 30737378]; EXOSC9 (BioGRID) [PMID 30737378]; EZH1 (DIP) [PMID 20075857]; EZH2 (DIP/BioGRID) [PMID 10581039, 20075857, 21685935, 24981860, 26344197, 36517590]; FAM50B (BioGRID) [PMID 22939629]; FBLN5 (HPRD) [PMID 12032298, 12493763, 15325272]; FBXW7 (BioGRID) [PMID 29346117]; FHIT (BIND) [PMID 15619633]; FKBP3 (BioGRID/HPRD) [PMID 11532945]; FLII (BioGRID) [PMID 35831314]; FLNA (BioGRID) [PMID 30737378]; FOXA3 (IntAct/BioGRID) [PMID 25609649]; FOXC2 (IntAct/BioGRID) [PMID 25609649]; FOXG1 (IntAct/BioGRID) [PMID 25609649]; FOXJ2 (IntAct/BioGRID) [PMID 25609649]; FOXK1 (IntAct/BioGRID) [PMID 25609649]; FOXK2 (IntAct/BioGRID) [PMID 25609649, 27773593]; FOXL1 (IntAct/BioGRID) [PMID 25609649]; FOXP3 (IntAct/BioGRID) [PMID 19276356, 25609649]; FOXS1 (IntAct/BioGRID) [PMID 25609649].
HDAC2 interacts with FUBP1 (BioGRID) [PMID 30737378]; FUBP3 (BioGRID) [PMID 30737378]; FUS (IntAct/BioGRID) [PMID 26949739, 30737378]; FXR1 (BioGRID) [PMID 30737378]; FXR2 (BioGRID) [PMID 30737378]; FZR1 (BioGRID) [PMID 33306668]; G3BP1 (BioGRID) [PMID 30737378, 35831314]; G3BP2 (BioGRID) [PMID 30737378]; GANAB (BioGRID) [PMID 35831314]; GAP43 (BIND) [PMID 15619633]; GATA3 (IntAct/BioGRID) [PMID 26028330, 29453984, 31409898]; GATA4 (BioGRID) [PMID 20833366, 35182466]; GATAD1 (IntAct/BioGRID) [PMID 20850016, 24981860, 26496610, 26841866]; GATAD2A (IntAct/DIP/BioGRID) [PMID 21258344, 22939629, 23752268, 24981860, 25150861, 26949739 and 5 more]; GATAD2B (IntAct/DIP/BioGRID) [PMID 11756549, 21258344, 23752268, 24981860, 25150861, 26186194 and 7 more]; GFI1 (BioGRID) [PMID 17707228, 31289136]; GFI1B (BioGRID) [PMID 17707228]; GFPT1 (BioGRID) [PMID 30737378]; GIT1 (BioGRID) [PMID 30737378]; GIT2 (BioGRID) [PMID 30737378]; GLI1 (BioGRID) [PMID 20081843]; GNE (BioGRID) [PMID 30737378]; GNS (BioGRID) [PMID 35831314]; GOLGA4 (BioGRID) [PMID 30737378, 35831314]; GPBP1L1 (BioGRID) [PMID 30737378].
HDAC2 interacts with GRB10 (BioGRID) [PMID 30737378]; GRB7 (BioGRID) [PMID 32360748]; GSE1 (IntAct/BioGRID) [PMID 12493763, 21258344, 23752268, 26949739, 35271311, 35831314]; GTF2I (BioGRID/HPRD) [PMID 12393887, 12493763, 30737378, 35831314]; H1-3 (BioGRID) [PMID 30737378]; H2AC1 (BioGRID) [PMID 24722339]; H2AC20 (BioGRID) [PMID 12626569]; H2AX (BioGRID) [PMID 28242625, 31504778]; H2AZ1 (BioGRID) [PMID 28242625, 33961781]; H2BC1 (IntAct/BioGRID) [PMID 24722339, 28514442, 33961781]; H2BC13 (BioGRID) [PMID 30737378]; H2BC14 (BioGRID) [PMID 30737378]; H2BC21 (BioGRID) [PMID 12626569, 35271311]; H2BC26 (BioGRID) [PMID 33961781]; H2BC3 (BioGRID) [PMID 27248496]; H3-3A (IntAct/BioGRID) [PMID 18485871, 36089195]; H3-3B (IntAct/BioGRID) [PMID 18485871, 36089195]; H3-4 (BioGRID) [PMID 12700765]; H3C1 (BioGRID) [PMID 11850410, 12626569, 24722339, 36089195]; H3C10 (BioGRID) [PMID 11850410, 12626569, 24722339, 36089195]; H3C11 (BioGRID) [PMID 11850410, 12626569, 24722339, 36089195]; H3C12 (BioGRID) [PMID 11850410, 12626569, 24722339, 36089195]; H3C13 (IntAct) [PMID 18485871]; H3C14 (IntAct) [PMID 18485871]; H3C15 (IntAct) [PMID 18485871].
HDAC2 interacts with H3C2 (BioGRID) [PMID 11850410, 12626569, 24722339, 36089195]; H3C3 (BioGRID) [PMID 11850410, 12626569, 24722339, 36089195]; H3C4 (BioGRID) [PMID 11850410, 12626569, 24722339, 36089195]; H3C6 (BioGRID) [PMID 11850410, 12626569, 24722339, 36089195]; H3C7 (BioGRID) [PMID 11850410, 12626569, 24722339, 36089195]; H3C8 (BioGRID) [PMID 11850410, 12626569, 24722339, 36089195]; H4C1 (IntAct/DIP/BioGRID) [PMID 12140263, 12626569, 21531907, 24722339, 30804502, 35271311]; H4C11 (IntAct/DIP/BioGRID) [PMID 12140263, 12626569, 21531907, 24722339, 30804502, 35271311]; H4C12 (IntAct/DIP/BioGRID) [PMID 12140263, 12626569, 21531907, 24722339, 30804502, 35271311]; H4C13 (IntAct/DIP/BioGRID) [PMID 12140263, 12626569, 21531907, 24722339, 30804502, 35271311]; H4C14 (IntAct/DIP/BioGRID) [PMID 12140263, 12626569, 21531907, 24722339, 30804502, 35271311]; H4C15 (IntAct/DIP/BioGRID) [PMID 12140263, 12626569, 21531907, 24722339, 30804502, 35271311]; H4C16 (IntAct/DIP/BioGRID) [PMID 12140263, 12626569, 21531907, 24722339, 30804502, 35271311]; H4C2 (IntAct/DIP/BioGRID) [PMID 12140263, 12626569, 21531907, 24722339, 30804502, 35271311]; H4C3 (IntAct/DIP/BioGRID) [PMID 12140263, 12626569, 21531907, 24722339, 30804502, 35271311]; H4C4 (IntAct/DIP/BioGRID) [PMID 12140263, 12626569, 21531907, 24722339, 30804502, 35271311]; H4C5 (IntAct/DIP/BioGRID) [PMID 12140263, 12626569, 21531907, 24722339, 30804502, 35271311]; H4C6 (IntAct/DIP/BioGRID) [PMID 12140263, 12626569, 21531907, 24722339, 30804502, 35271311]; H4C8 (IntAct/DIP/BioGRID) [PMID 12140263, 12626569, 21531907, 24722339, 30804502, 35271311]; H4C9 (IntAct/DIP/BioGRID) [PMID 12140263, 12626569, 21531907, 24722339, 30804502, 35271311]; HADHA (BioGRID) [PMID 30737378]; HCFC1 (IntAct/BioGRID/HPRD) [PMID 12670868, 35831314]; HDAC1 (IntAct/DIP/BioGRID/HPRD) [PMID 9150135, 9520398, 9790534, 9804427, 9885572, 10444591 and 52 more]; HDAC10 (IntAct/BioGRID/HPRD) [PMID 11739383]; HDAC3 (HPRD) [PMID 10490602, 11013263].
HDAC2 interacts with HDAC7 (BioGRID) [PMID 11279209, 30737378]; HDGF (IntAct/BioGRID) [PMID 21907836]; HELLS (BioGRID) [PMID 17967891, 19561196, 30737378]; HELZ2 (BioGRID) [PMID 30737378]; HESX1 (BIND) [PMID 15619633]; HEXIM1 (BioGRID/HPRD) [PMID 12670868, 29845934]; HIF1A (IntAct/BioGRID) [PMID 11641274, 25241761]; HIF1AN (BioGRID/HPRD) [PMID 11641274]; HLX (BioGRID) [PMID 30737378]; HM13 (BioGRID) [PMID 30737378]; HMG20A (IntAct/BioGRID) [PMID 21258344, 23752268, 25639869, 26496610, 28514442, 33961781 and 1 more]; HMG20B (IntAct/BioGRID/HPRD) [PMID 12032298, 12493763, 21258344, 23752268, 26186194, 28514442 and 3 more]; HMGA1 (BioGRID) [PMID 22214847]; HMMR (BioGRID) [PMID 30737378]; HNRNPC (BioGRID) [PMID 35831314]; HNRNPK (BioGRID) [PMID 30737378]; HNRNPR (BioGRID) [PMID 30737378]; HNRNPU (BioGRID) [PMID 35831314]; HOPX (BioGRID/HPRD) [PMID 12975471]; HOXA11 (BioGRID) [PMID 16963455]; HR (BioGRID) [PMID 11641275]; HRNR (BioGRID) [PMID 30737378]; HSF1 (BioGRID) [PMID 17922035, 19793920]; HSP90AA1 (BioGRID/HPRD) [PMID 12670868, 30737378, 35831314]; HSP90AB1 (BioGRID) [PMID 30737378].
HDAC2 interacts with HSPA1A (HPRD) [PMID 12670868]; HSPA1B (HPRD) [PMID 12670868]; HSPA4 (BioGRID) [PMID 11777905, 35831314]; HSPA5 (BioGRID) [PMID 30737378, 35831314]; HSPA8 (BioGRID/HPRD) [PMID 12670868, 30737378, 35831314]; HSPD1 (BioGRID) [PMID 30737378, 35271311]; HSPG2 (BioGRID) [PMID 30737378]; HTR4 (HPRD) [PMID 12493763]; HUWE1 (BioGRID) [PMID 22016339]; IFRD1 (HPRD) [PMID 12198164]; IGF2BP1 (BioGRID) [PMID 30737378]; IGF2BP3 (BioGRID) [PMID 30737378]; IKBKE (IntAct) [PMID 17353931]; IKZF1 (BioGRID/HPRD) [PMID 10204490, 10357820, 12015313, 30760870, 35583604]; IKZF2 (BioGRID) [PMID 12015313]; IKZF3 (BioGRID) [PMID 12015313, 30760870, 35583604]; IKZF4 (BioGRID/HPRD) [PMID 12015313]; ILF3 (BioGRID) [PMID 30737378]; INF2 (BioGRID) [PMID 30737378]; ING1 (IntAct/BioGRID/HPRD) [PMID 11118440, 11784859, 15451426, 26949739, 33961781, 35831314]; ING2 (IntAct/BioGRID) [PMID 16387653, 28514442, 33961781]; IPO5 (IntAct/BioGRID) [PMID 23752268]; IQGAP1 (BioGRID) [PMID 35831314]; IRF2BP2 (BioGRID) [PMID 30737378]; IRF3 (BioGRID) [PMID 36173315].
HDAC2 interacts with IRS1 (BioGRID) [PMID 15522123]; JARID2 (IntAct/DIP/BioGRID) [PMID 20075857]; JMJD1C (BioGRID) [PMID 30737378]; JUN (IntAct) [PMID 25609649]; JUP (BioGRID) [PMID 30737378, 33591636]; KANSL3 (BioGRID) [PMID 24981860]; KCNAB1 (BIND) [PMID 15619633]; KDM1A (IntAct/DIP/BioGRID/HPRD) [PMID 9804427, 11102443, 12032298, 12493763, 16079794, 17805299 and 18 more]; KDM5A (IntAct/BioGRID) [PMID 17573780, 24981860]; KDM5B (BioGRID) [PMID 21937684]; KDM5C (IntAct/DIP/BioGRID) [PMID 17468742]; KHSRP (BioGRID) [PMID 30737378]; KIF14 (BioGRID) [PMID 31586073]; KIF20A (BioGRID) [PMID 31586073]; KIF4B (IntAct/BioGRID) [PMID 30021884]; KLC2 (BioGRID) [PMID 30737378]; KLC4 (BioGRID) [PMID 30737378]; KLF4 (BioGRID) [PMID 15561714, 19486889, 21252119]; KLF5 (BioGRID) [PMID 21383775]; KLF8 (IntAct/BioGRID) [PMID 35140242]; KMT2A (BioGRID) [PMID 12453419]; KPLCE (BioGRID) [PMID 30737378]; KPNA1 (IntAct/BioGRID) [PMID 23752268, 35271311]; KPNA2 (BioGRID) [PMID 35271311, 35831314]; KPNA3 (BioGRID) [PMID 35271311].
HDAC2 interacts with KPNA4 (BioGRID) [PMID 35271311]; KPNA6 (BioGRID) [PMID 35271311]; KPNB1 (BioGRID) [PMID 30737378, 35271311]; KRT1 (BioGRID) [PMID 30737378]; KRT10 (BioGRID) [PMID 30737378]; KRT14 (BioGRID) [PMID 30737378]; KRT16 (BioGRID) [PMID 30737378]; KRT17 (BioGRID) [PMID 30737378]; KRT2 (BioGRID) [PMID 30737378]; KRT5 (BioGRID) [PMID 30737378]; KRT6A (BioGRID) [PMID 30737378]; KRT6B (BioGRID) [PMID 30737378]; KRT78 (BioGRID) [PMID 30737378]; KRT80 (BioGRID) [PMID 30737378]; KRT9 (BioGRID) [PMID 30737378]; L3MBTL1 (DIP) [PMID 17468742]; L3MBTL2 (IntAct/BioGRID) [PMID 27705803, 28514442, 33961781]; L3MBTL3 (BioGRID) [PMID 35271311]; LAMP1 (BioGRID) [PMID 30737378]; LARP4B (BioGRID) [PMID 30737378]; LARP7 (BioGRID) [PMID 29845934]; LARS1 (BioGRID) [PMID 30737378]; LATS2 (IntAct/BioGRID) [PMID 32707033]; LDB1 (DIP) [PMID 19497860]; LETM1 (BioGRID) [PMID 30737378].
HDAC2 interacts with LIMA1 (BioGRID) [PMID 30737378]; LIMK1 (IntAct/BioGRID) [PMID 32707033]; LIN37 (BioGRID) [PMID 24981860]; LIN9 (BioGRID) [PMID 24981860]; LMNA (BioGRID) [PMID 30737378, 32698523]; LMO4 (BioGRID) [PMID 16288053]; LOXL2 (IntAct) [PMID 29785119]; LPP (BioGRID) [PMID 30737378]; LRBA (BioGRID) [PMID 30737378]; LRRFIP1 (BioGRID) [PMID 35831314]; LRRK2 (IntAct) [PMID 31046837]; LSM14A (BioGRID) [PMID 30737378]; LTBP1 (BioGRID) [PMID 30737378]; LTF (BIND) [PMID 15619633]; LYL1 (DIP) [PMID 19497860]; MACROH2A1 (BioGRID) [PMID 16107708, 17474147, 28242625]; MACROH2A2 (IntAct/DIP) [PMID 19734898]; MAD1L1 (BioGRID/HPRD) [PMID 15388328]; MAF (BioGRID) [PMID 17287852]; MAFK (BioGRID) [PMID 18241676]; MAGED2 (BioGRID) [PMID 30737378]; MANF (BIND) [PMID 15619633]; MAP2K3 (IntAct/BioGRID) [PMID 31980649]; MAP3K20 (BioGRID) [PMID 30737378]; MAP4 (BioGRID) [PMID 30737378].
HDAC2 interacts with MAPKAPK3 (BIND) [PMID 15619633]; MARS1 (BioGRID) [PMID 30737378]; MATR3 (BioGRID) [PMID 35831314]; MAU2 (BioGRID) [PMID 31010829]; MAX (IntAct/DIP/BioGRID) [PMID 17468742, 27705803]; MBD1 (IntAct) [PMID 12711603]; MBD2 (IntAct/BioGRID/HPRD) [PMID 9790534, 10444591, 10471499, 11297506, 12183469, 16410616 and 8 more]; MBD3 (IntAct/BioGRID/HPRD) [PMID 9790534, 12354758, 12705869, 17827154, 19041848, 20388487 and 9 more]; MBD3L1 (IntAct/BioGRID/HPRD) [PMID 15456747, 26186194, 28514442, 33961781]; MBD3L2 (BioGRID) [PMID 15701600, 33961781]; MBTPS1 (BioGRID) [PMID 19729656]; MCCC1 (BioGRID) [PMID 30737378]; MCM3 (BioGRID) [PMID 30737378]; MCM5 (BioGRID) [PMID 30737378]; MCM7 (BioGRID) [PMID 30737378]; MDM2 (BioGRID) [PMID 30818224]; MECOM (BioGRID) [PMID 23858473, 30462309, 35271311]; MECP2 (BioGRID/HPRD) [PMID 15696166, 35831314]; MED18 (BioGRID) [PMID 35271311]; MEN1 (BioGRID) [PMID 14559791]; MEPCE (BioGRID) [PMID 29845934]; METTL3 (IntAct/BioGRID) [PMID 29507755]; MGA (DIP) [PMID 17468742]; MIDEAS (IntAct/BioGRID) [PMID 21258344, 23752268, 26496610, 26949739, 35271311, 35831314]; MIER1 (IntAct/BioGRID) [PMID 18451879, 21258344, 23752268, 30737378, 35271311].
HDAC2 interacts with MIER2 (IntAct/BioGRID) [PMID 21258344, 26186194, 28514442, 30737378, 33961781]; MIER3 (IntAct/BioGRID) [PMID 21258344, 33961781, 35271311]; MIS18A (BioGRID) [PMID 35271311]; MKI67 (IntAct/BioGRID) [PMID 26949251, 30737378]; MKRN2 (BIND) [PMID 15619633]; MLH1 (BIND) [PMID 15619633]; MME (BIND) [PMID 15619633]; MNAT1 (BioGRID) [PMID 35831314]; MOB3C (BioGRID) [PMID 37536630]; MORF4L1 (IntAct/BioGRID) [PMID 14966270, 17573780, 20332121, 24981860, 26344197, 35831314]; MORF4L2 (BioGRID) [PMID 17573780, 20332121, 24981860, 26344197]; MOV10 (BioGRID) [PMID 22658674]; MPP1 (IntAct/BioGRID) [PMID 26496610]; MRE11 (BioGRID) [PMID 30737378]; MRPL12 (BioGRID) [PMID 35271311]; MSN (BioGRID) [PMID 30737378]; MTA1 (IntAct/DIP/BioGRID/HPRD) [PMID 9885572, 11146623, 12431981, 12493763, 12920132, 15456747 and 15 more]; MTA2 (IntAct/DIP/BioGRID/HPRD) [PMID 9790534, 10444591, 11102443, 11297506, 12493763, 12705869 and 19 more]; MTA3 (IntAct/DIP/BioGRID/HPRD) [PMID 12705869, 18451879, 21258344, 23752268, 24981860, 25150861 and 5 more]; MTF2 (BioGRID) [PMID 24981860]; MXD1 (BioGRID/HPRD) [PMID 9150134, 11101889]; MXI1 (BioGRID) [PMID 29507620]; MYBL2 (IntAct/BioGRID) [PMID 17159899, 24981860]; MYC (IntAct/BioGRID) [PMID 17314511, 20195357, 22286234, 30415952, 36424410]; MYCN (IntAct/BioGRID) [PMID 20697349, 31856871].